# cellular response to angiotensin

Organism: Rattus norvegicus
Source: Gene Ontology annotations
Aspect: biological process
Evidence codes: IDA direct assay; IEA electronic annotation; IEP expression pattern; IMP mutant phenotype; ISO sequence orthology; ISS sequence or structural similarity

Any process that results in a change in state or activity of a cell (in terms of movement, secretion, enzyme production, gene expression, etc.) as a result of an angiotensin stimulus. Angiotensin is any of three physiologically active peptides (angiotensin II, III, or IV) processed from angiotensinogen.

Genes annotated directly (39):
- Agt (angiotensinogen): involved in, IEP PMID:24431199
- Arid1b (AT-rich interaction domain 1B): involved in, IEP PMID:14633620
- Brip1 (BRCA1 interacting DNA helicase 1): involved in, IEP PMID:26503970
- Ccn1 (cellular communication network factor 1): involved in, IEP PMID:15117851
- Cdc6 (cell division cycle 6): involved in, IEP PMID:12063292
- Cyba (cytochrome b-245 alpha chain): involved in, IEP PMID:16257643
- Ddr2 (discoidin domain receptor tyrosine kinase 2): involved in, IEP PMID:26674152
- Fat1 (FAT atypical cadherin 1): involved in, IEP PMID:24445059
- Fn1 (fibronectin 1): involved in, IEP PMID:20942814
- Hsf1 (heat shock transcription factor 1): involved in, IDA PMID:24786827
- Igf1r (insulin-like growth factor 1 receptor): involved in, IEP PMID:8579617
- Inhba (inhibin subunit beta A): involved in, IEP PMID:27477354
- Irs1 (insulin receptor substrate 1): involved in, IEP PMID:8579617
- Kdm6a (lysine demethylase 6A): involved in, IEP PMID:27722168
- Map3k7 (mitogen activated protein kinase kinase kinase 7): involved in, IDA PMID:20659889; IDA PMID:27956576; IDA PMID:34733837
- Mir21 (microRNA 21): involved in, IEP PMID:32040481
- Mrtfa (myocardin related transcription factor A): involved in, IEP PMID:21280178
- Mtus1 (microtubule associated scaffold protein 1): involved in, IEP PMID:17068200
- Myc (MYC proto-oncogene, bHLH transcription factor): involved in, IEP PMID:17886230
- Myh7 (myosin heavy chain 7): involved in, IEP PMID:17111039; IEP PMID:27249171
- Myocd (myocardin): involved in, IEP PMID:15016729; IEP PMID:21280178
- Nfe2l2 (NFE2 like bZIP transcription factor 2): involved in, IDA PMID:26637559
- Nfkb1 (nuclear factor kappa B subunit 1): involved in, ISO
- Nmnat2 (nicotinamide nucleotide adenylyltransferase 2): involved in, IEP PMID:22449973
- Nono (non-POU domain containing, octamer-binding): involved in, IMP PMID:30566058
- Nox1 (NADPH oxidase 1): involved in, IEP PMID:26682942
- Nppa (natriuretic peptide A): involved in, IEP PMID:27249171
- Pdgfb (platelet derived growth factor subunit B): involved in, IEP PMID:10506481
- Prkcd (protein kinase C, delta): involved in, ISS; ISO
- Prkd1 (protein kinase D1): involved in, IDA PMID:15652511
- Ptpn1 (protein tyrosine phosphatase, non-receptor type 1): involved in, IEP PMID:31502193
- Ptpn11 (protein tyrosine phosphatase, non-receptor type 11): involved in, IEP PMID:9139682
- Rbfox2 (RNA binding fox-1 homolog 2): involved in, IEP PMID:28993448
- Rela (RELA proto-oncogene, NF-kB subunit): involved in, ISO
- Serpine1 (serpin family E member 1): involved in, IEP PMID:19051364
- Sirt6 (sirtuin 6): involved in, IEP PMID:30894089
- Slc30a10 (solute carrier family 30, member 10): involved in, IEA; ISO
- Src (SRC proto-oncogene, non-receptor tyrosine kinase): involved in, IEP PMID:7586216; IEA
- Traf6 (TNF receptor associated factor 6): involved in, IEP PMID:27249171

Further genes annotated to more specific terms (20):
Ace Agtr1b Agtr1a Nr3c2 Agtrap Rac1 Ang2 Fam114a1 Ahcyl1 Mas1l Actn2 Ca2 Pla2g2a Slc26a6 Mas1 Cav1 Agtr2 Rap1gds1 Dear Camk2a

Identifier: GO:1904385
Parent terms: is a cellular response to peptide hormone stimulus; is a response to angiotensin
Child terms with annotated genes: angiotensin-activated signaling pathway (22)
